Organism: Homo sapiens
Source: Enrichr library Virus-Host PPI P-HIPSTer 2020
Set type: human proteins that interact, or are predicted to interact, with a virus or viral protein
Resource: http://phipster.org/

Genes (79):
APP, ARRB2, ATM, BRCA1, CDK2, CHD3, CHD5, CHD6, CMSS1, CSNK2A1, DDX1, DDX10, DDX18, DDX20, DDX21, DDX23, DDX25, DDX27, DDX28, DDX3X, DDX41, DDX42, DDX46, DDX47, DDX49,
DDX5, DDX50, DDX51, DDX52, DDX54, DDX55, DDX56, DDX59, DDX6, DHX30, DHX34, DHX40, DHX58, DHX8, DHX9, DQX1, EGFR, EIF4A1, EIF4A2, EIF4A3, EIF4G3, ELAVL1, ERCC3, ERCC6, ESR1,
EZR, GRB2, HDAC1, HFM1, HNRNPR, HSPA8, MAGOH, NUP214, PABPC1, PDCD4, PKM, SFN, SMARCA4, SMARCA5, SRC, STAT1, STAT3, TDRD9, TERF1, TERF2, TP53, TRIB3, VCP, YWHAB, YWHAE,
YWHAG, YWHAH, YWHAQ, YWHAZ

Set: Ectromelia virus ERPV RNA helicase
